Gene-disease associations from all sources, text mining included, DisGeNET
Organism: Homo sapiens

Pdgfra-Associated Chronic Eosinophilic Leukemia: FIP1L1, KIT
Pdgfrb-Associated Chronic Eosinophilic Leukemia: PDGFRB
Pear-shaped nose: POR, TRPS1, KANSL1
Pear-shaped vertebrae: MMP13
Pearson's marrow-pancreas syndrome: ACADVL, FXN, HFE, COX16, PUS1
Peau d'orange retinal changes: ABCC6
Peau d'orange surface of breast: ABCC6, XYLT1, XYLT2
Pectoral muscle hypoplasia/aplasia: ALX3, ALX1
Pectoralis amyotrophy: CAPN3
Pectoralis hypoplasia: SALL4, MYMK
Pectoralis major hypoplasia: SALL4
Pectus (in some patients): ACTG1
Pectus excavatum of inferior sternum: BRAF, NF1, MAP2K1, PTPN11, SOS1
Pediatric Autoimmune Neuropsychiatric Disorders Associated with Streptococcal infections: CP, GAPDH
Pediatric Intraocular Retinoblastoma: APEX1, AZIN2, GADL1
Pediatric human immunodeficiency virus infection: AGRP, CCR5, TRBV20OR9-2, ARTN, CCR2
Pediatric nodal marginal zone lymphoma: IRF4
Pediatric respiratory diseases: GABPA, NFE2L2
Peeling skin syndrome, acral type: TGM5, CSTA, CDSN, PSS
Peliosis Hepatis: F2RL3, SMUG1
Pelizaeus-Merzbacher Disease, Atypical: PLP1, LMNB1
Pelizaeus-Merzbacher Disease, Transitional: LMNB1, PLP1
Pelizaeus-Merzbacher-like disease, autosomal recessive, 2: AIMP1
Pelvic Cancer: BRCA1, BRCA2, SLC10A2, SMUG1
Pelvic Floor Disorders: ELN, MARK3
Pelvic adhesions: EGFR, MUC16
Pelvic bone exostoses: ATP7A, EXT1, EXT2
Pelvic girdle amyotrophy: CAPN3, VCP
Pelvic girdle muscle atrophy: SGCB, VCP, TRIM32, ANO5
Pelvic hypoplasia: TBX15
Pelvic insufficiency fracture: AZIN2, GADL1
Pelvic mass: FLI1, NAB2, STAT6
Pelvic obliquity: EOS, CD38, ROM1
Pelvic prolapse: HOXA11, LOX
Pelviscapular dysplasia: TBX15
Pemphigoid nodularis: COL17A1
Pemphigus herpetiformis: DSG1
Pemphigus neonatorum: EDNRA, EDNRB
Pemphigus vegetans: DSC2, DSC3, RNASE3, TGFA
Pena Shokeir syndrome Type 2: ERCC1, ERCC2, ERCC5
